Relations of Homo sapiens GBA1 in curated interaction databases, through Pathway Commons

GBA1 interacts with A2M (IntAct) [PMID 17174955]; ACTB (IntAct) [PMID 17174955]; AGK (BioGRID) [PMID 28712724]; ALPP (IntAct) [PMID 17174955]; APOC3 (BioGRID) [PMID 33961781]; APOD (IntAct) [PMID 17174955]; ARL8B (IntAct/BioGRID) [PMID 17174955, 27173435]; ASAH1 (IntAct) [PMID 17174955]; ATP5F1A (IntAct) [PMID 17174955]; ATP5F1B (IntAct) [PMID 17174955]; ATP5PF (IntAct/BioGRID) [PMID 26496610]; ATP6V0D1 (IntAct) [PMID 17174955]; ATP6V1A (IntAct) [PMID 17174955, 21674799]; ATP6V1B1 (BioGRID) [PMID 21674799]; ATP6V1B2 (IntAct) [PMID 17174955]; AZU1 (IntAct) [PMID 17174955]; B4GALT7 (IntAct/BioGRID) [PMID 26496610]; BMP2K (IntAct/BioGRID) [PMID 26496610]; C9orf78 (BioGRID) [PMID 35241646]; CANX (IntAct/BioGRID) [PMID 26496610, 34644545, 35271311]; CAPN6 (IntAct) [PMID 17174955]; CBL (IntAct/DIP/BioGRID) [PMID 21098288]; CCT3 (IntAct/BioGRID) [PMID 26496610]; CCT8 (IntAct/BioGRID) [PMID 26496610]; CEP135 (IntAct) [PMID 35709258].
GBA1 interacts with CEP290 (BioGRID) [PMID 34644545]; CFAP44 (BioGRID) [PMID 34644545]; CKMT1A (IntAct) [PMID 17174955]; CKMT1B (IntAct) [PMID 17174955]; CNPY2 (BioGRID) [PMID 33961781]; COMT (IntAct/BioGRID) [PMID 27173435]; CTSC (BioGRID) [PMID 34644545]; CTSG (IntAct) [PMID 17174955]; CYP11A1 (IntAct) [PMID 17174955]; CYP19A1 (IntAct) [PMID 17174955]; DAXX (BioGRID) [PMID 34644545]; DDOST (IntAct) [PMID 17174955]; DENND4C (BioGRID) [PMID 34644545]; DGKZ (BioGRID) [PMID 34644545]; DHCR24 (IntAct/BioGRID) [PMID 26496610]; DLST (IntAct) [PMID 17174955]; EEA1 (BioGRID) [PMID 34644545]; EEF1A2 (BioGRID) [PMID 34644545]; ERP27 (BioGRID) [PMID 33961781]; ESYT1 (IntAct/BioGRID) [PMID 27173435]; EYA1 (BioGRID) [PMID 28675297]; FBXO6 (BioGRID) [PMID 22268729]; FGD6 (IntAct/BioGRID) [PMID 26496610]; FHAD1 (BioGRID) [PMID 34644545]; FMR1 (IntAct/BioGRID) [PMID 26496610].
GBA1 interacts with FMR1NB (BioGRID) [PMID 34644545]; GAPDH (IntAct) [PMID 17174955]; GBA1LP (BioGRID) [PMID 33961781]; GFAP (BioGRID) [PMID 34644545]; GLB1 (IntAct) [PMID 17174955]; GPBP1 (BioGRID) [PMID 34644545]; GUCA1B (BioGRID) [PMID 33961781]; GUSB (IntAct) [PMID 17174955]; HCCS (IntAct/BioGRID) [PMID 27173435]; HNRNPD (BioGRID) [PMID 34644545]; HSD3B1 (BioGRID) [PMID 34644545]; HSP90AA1 (BioGRID) [PMID 22160715, 34644545]; HSP90B1 (IntAct/BioGRID) [PMID 26496610, 34644545]; HSPA1A (BioGRID) [PMID 34644545]; HSPA1B (BioGRID) [PMID 34644545]; HSPA4 (BioGRID) [PMID 22160715]; HSPA5 (IntAct) [PMID 17174955]; HSPA6 (BioGRID) [PMID 34644545]; HSPA7 (BioGRID) [PMID 34644545]; HSPD1 (IntAct/BioGRID) [PMID 17174955, 26496610]; HYOU1 (IntAct/BioGRID) [PMID 26496610]; IAH1 (BioGRID) [PMID 34644545]; IMP3 (IntAct/BioGRID) [PMID 26496610]; IRX5 (BioGRID) [PMID 34644545]; ITCH (BioGRID) [PMID 23255161].
GBA1 interacts with JCAD (BioGRID) [PMID 34644545]; JPH1 (IntAct/BioGRID) [PMID 26496610]; LAIR2 (BioGRID) [PMID 33961781]; LAMP1 (IntAct) [PMID 20148966]; MAOA (IntAct) [PMID 17174955]; MEIOC (BioGRID) [PMID 34644545]; MKI67 (BioGRID) [PMID 34644545]; MPO (IntAct) [PMID 17174955]; MTREX (IntAct/BioGRID) [PMID 26496610]; MYDGF (BioGRID) [PMID 33961781]; MYH13 (BioGRID) [PMID 34644545]; MYH8 (BioGRID) [PMID 34644545]; MYLK2 (BioGRID) [PMID 34644545]; NEDD4 (BioGRID) [PMID 19953087]; NHLRC2 (BioGRID) [PMID 31594818]; NTRK1 (BioGRID) [PMID 25921289, 34644545]; NUDCD1 (IntAct/BioGRID) [PMID 25036637]; OGT (BioGRID) [PMID 32994395]; OPA1 (BioGRID) [PMID 34644545]; PATJ (IntAct/BioGRID) [PMID 26496610]; PCBP2 (BioGRID) [PMID 26344197]; PDE2A (BioGRID) [PMID 33087821]; PI4KB (IntAct) [PMID 23572552]; PLD4 (BioGRID) [PMID 35007762]; PLOD2 (BioGRID) [PMID 35831314].
GBA1 interacts with POMK (IntAct/BioGRID) [PMID 27173435]; POTEE (BioGRID) [PMID 34644545]; POTEM (BioGRID) [PMID 34644545]; PRKN (BioGRID) [PMID 20643691]; PRTN3 (IntAct) [PMID 17174955]; PSAP (HPRD) [PMID 7613473]; RAB14 (IntAct/BioGRID) [PMID 27173435]; RAB21 (IntAct/BioGRID) [PMID 27173435]; RAB27A (BioGRID) [PMID 33961781]; RAB27B (IntAct/BioGRID) [PMID 28514442, 33961781]; RAE1 (BioGRID) [PMID 34644545]; RDH11 (IntAct/BioGRID) [PMID 27173435]; RHBDF1 (BioGRID) [PMID 34644545]; RIN3 (IntAct/BioGRID) [PMID 32552912]; RIPK4 (IntAct/BioGRID) [PMID 26972000]; RNF20 (IntAct/BioGRID) [PMID 26496610]; RPS6KA3 (IntAct/BioGRID) [PMID 26496610]; SCAMP3 (IntAct/BioGRID) [PMID 26496610]; SCARB2 (IntAct/BioGRID) [PMID 17174955, 30833792, 34644545, 35420441]; SDF2L1 (BioGRID) [PMID 33961781]; SEC61B (BioGRID) [PMID 34079125]; SETDB1 (BioGRID) [PMID 34644545]; SLC12A7 (BioGRID) [PMID 34644545]; SLC25A5 (IntAct) [PMID 17174955]; SLC25A6 (IntAct) [PMID 17174955].
GBA1 interacts with SNCA (BioGRID) [PMID 21653695, 23266198]; SNX25 (BioGRID) [PMID 34644545]; SPDYE4 (IntAct) [PMID 35016035]; SPIN1 (BioGRID) [PMID 34644545]; STS (IntAct) [PMID 17174955]; SVIL (BioGRID) [PMID 34644545]; TCP1 (IntAct/DIP/BioGRID) [PMID 21098288, 22160715]; TGOLN2 (BioGRID) [PMID 35696571]; TMEM106B (BioGRID) [PMID 33545068]; TMEM192 (BioGRID) [PMID 33545068]; TMPRSS4 (BioGRID) [PMID 34709727]; TOP3B (IntAct/BioGRID) [PMID 26496610]; TPP1 (IntAct) [PMID 17174955]; TRIM67 (BioGRID) [PMID 36215168]; TRIP12 (BioGRID) [PMID 34644545]; TUBA1B (BioGRID) [PMID 34644545]; TUBA3E (BioGRID) [PMID 34644545]; TUBA4B (BioGRID) [PMID 34644545]; TUBB2A (BioGRID) [PMID 34644545]; TUBB3 (BioGRID) [PMID 34644545]; TUBB4B (BioGRID) [PMID 34644545]; TUBB8 (BioGRID) [PMID 34644545]; UGT2B15 (BioGRID) [PMID 34644545]; VDAC1 (IntAct) [PMID 17174955]; VPS13C (BioGRID) [PMID 34644545].
GBA1 interacts with VPS13D (BioGRID) [PMID 34644545]; YWHAG (IntAct/BioGRID) [PMID 36931259]; YWHAH (IntAct/BioGRID) [PMID 36931259]; ZCCHC8 (IntAct/BioGRID) [PMID 26496610]; ZFP91 (IntAct/BioGRID) [PMID 26496610]; ZMYND11 (IntAct/BioGRID) [PMID 26496610]; ZNF175 (BioGRID) [PMID 34644545]; ZNF273 (BioGRID) [PMID 34644545].